Phenotype: Elevated urinary isovalerylglycine level
Species: Homo sapiens
Database: Human Phenotype Ontology gene annotations
Description: The amount of isovalerylglycine in the urine, normalized for urine concentration, is above the upper limit of normal.
Identifier: HP:6000602
Parent terms: is a Abnormal urinary acylglycine profile

Genes with this phenotype in their diseases (1):
- IVD (isovaleryl-CoA dehydrogenase): isovaleric acidemia (OMIM:243500, 4/4)
